Gene set: trpc6
Organism: Homo sapiens
Source: Harmonizome dataset GeneRIF Biological Term Annotations
Set type: biological term
Association: gene-biological term associations from literature-supported statements describing functions of genes
Measurement: association by literature curation
transient receptor potential cation channel, subfamily C, member 6. The protein encoded by this gene forms a receptor-activated calcium channel in the cell membrane. The channel is activated by diacylglycerol and is thought to be under the control of a phosphatidylinositol second messenger system. Activation of this channel occurs independently of protein kinase C and is not triggered by low levels of intracellular calcium. Defects in this gene are a cause of focal segmental glomerulosclerosis 2 (FSGS2). [provided by RefSeq, Mar 2009] (NCBI Entrez Gene Database, 7225)

Genes (35):
ACTN4 CASR CFTR EDNRA EPO GNAQ KCNMA1 MAPK1 MAPK3 NFATC1 NFKB1 ORAI1 PDE5A PRKCA PRKCD PRKG1 PTEN RAB11A RAB9A RHOA S100A1 SDC4 SNAPIN SNF8 STIM1
TP53 TRPC1 TRPC3 TRPC4 TRPC5 TRPC6 TRPC7 TRPM7 TRPV1 VEGFA
